GO term: seryl-tRNA aminoacylation
Species: Bos taurus
Database: Gene Ontology annotations
Description: The process of coupling serine to seryl-tRNA, catalyzed by seryl-tRNA synthetase. The seryl-tRNA synthetase is a class-II synthetase. The activated amino acid is transferred to the 3'-OH group of a serine-accetping tRNA.
Identifier: GO:0006434
Parent terms: is a tRNA aminoacylation for protein translation
Child terms with annotated genes: mitochondrial seryl-tRNA aminoacylation (1)
Aspect: biological process
Evidence codes: IBA biological aspect of ancestor; IDA direct assay; IEA electronic annotation; ISS sequence or structural similarity

Genes annotated directly (2):
- SARS2 (seryl-tRNA synthetase 2, mitochondrial): involved in, IDA PMID:10764807; IEA
- SARS1 (seryl-tRNA synthetase 1): involved in, IEA; ISS; IBA
